# SSP-25

Organism: Homo sapiens
Source: Enrichr library DepMap CRISPR GeneDependency CellLines 2023
Set type: genes whose CRISPR knockout reduces the fitness of a cancer cell line
Resource: https://depmap.org/

Genes (443):
ASCC3, UBE2V1, CARM1, PTP4A1, INHBE, DHX30, POLR3D, UFC1, SLC33A1, RANBP9, G6PD, VPS26A, GOLGA8R, EFR3A, RRAGA, ATIC, MTR, CCNC, RRAGC, WARS2, BTAF1, MRPS25, TUBD1, TMX2, EMC1,
MAEA, GALE, IPPK, TAX1BP3, TGFBRAP1, SDHB, CHTOP, TXNRD1, EPOP, EXT1, ARID2, RICTOR, MPRIP, SPAG5, STT3A, TBL1XR1, FAM25A, LARS2, OR6C6, YAP1, RIC8A, MARCHF5, HSD17B4, TADA3, CERS2,
THRAP3, SNRPA, ALG6, GET4, UXS1, LSM14A, GLMN, CTAGE9, POLR1G, PEX13, MIMS1, FAF2, CXXC1, SFTA2, UMPS, LAMTOR1, POLR2M, MAPK14, SDHA, CSDE1, ADSS2, KRT18, HNRNPA1L2, LAMTOR4, DLST,
MALL, ERBB2, CCDC144A, MTRR, TAF1D, TSLIG3B, RTTN, CEP55, UFM1, TBC1D28, WDR26, COASY, DHX35, TRIM28, NUP58, PEX2, ERBB3, GTF3C6, COA7, ORC3, FPGS, SLC3A2, TRMT10C, C9orf78, STARD7,
BCS1L, STT3B, CCND3, PEX10, SREBF1, AIFM1, DPM3, BRD7, MBTPS2, UBA5, PKN2, UBIAD1, RAPGEF1, CTDNEP1, PMM2, COP1, PNISR, COX6C, ZNF468, ARF1, TFG, VPS52, MED7, BRCA2, FOXO3,
CYC1, TEFM, SLC35A2, PDCD5, NSMCE1, PEX19, GLS, COX5B, PGP, RTRAF, LIN54, ILK, PTP4A2, NASP, ZC3H13, EIF3K, MCIDAS, OR1E2, MED19, CRK, STXBP3, ZNF479, EPC2, LRRC37B, LAGE3,
PBRM1, CHD8, SNRNP48, WDR73, LMNA, THOC6, ITGB1, IGLON5, SPRING1, FERMT2, RABIF, CIT, TBC1D10C, CEPT1, MRPS17, HSP90AB1, ACOX1, FASN, RMND5A, DNLZ, VEZT, SVBP, TOMM70, MSL1, LCE1B,
ASH2L, TKT, TUBB4B, INTS14, VPS16, NDUFA13, ARPC2, DCPS, IQGAP3, SLC2A1, GPI, PEX1, SLC6A8, UFL1, AARS2, ESCO2, TEAD3, PTBP1, PDCL, DPY30, FKBPL, IGF1R, MEMO1, EAF1, AMY2A,
IST1, WAPL, NSMCE4A, TP53BP2, SHLD2, TSC22D2, H2BC3, TMEM167A, EIPR1, FAAH, MRE11, CAMLG, ZC3H10, CENPO, RAB10, RHOA, RBM12B, TNPO1, LGALS9, NAA35, UBE2S, MCMBP, MTHFD1, EARS2, EIF3L,
FNDC3B, PNKP, GET1, ABCD4, COG4, LENG1, UQCR10, ARHGAP29, PIK3R4, CWC25, PRCC, FAM168A, XRCC2, ALG8, SLC7A1, ADAT3, POTEH, GPAT2, NAMPT, GOLT1B, VPS4A, USE1, FOSL1, KRABD5, VCL,
GFM1, BRAT1, NKAPD1, GOLGA8N, RPIA, ITGAV, AP3B1, UTP14A, WDR83OS, VMA21, UQCRQ, THAP7, C18ORF21, YEATS2, SP1, B3GNT2, PTDSS1, ALG5, CENPP, TEDC2, PARD6B, PPCDC, UNC45A, ANGPTL5, EMC2,
METTL1, ANKRD49, GPATCH1, ARHGAP11A, LENG8, RMI2, RNF40, QRSL1, ABCD1, ADAT2, VPS45, FCHO2, SSR2, TEDC1, GART, GCN1, ITPK1, ALX3, TRMT61A, EXOC8, EDF1, TOX4, ENO1, ODR4, AQP7,
GNPNAT1, PIK3CA, IMPDH2, ACACA, MPHOSPH8, SPATA31A7, STX4, LST1, RNF123, CKS2, CEP131, NSMCE2, DET1, MRPS2, DOLK, CNN2, FURIN, TUBE1, KRTAP9-6, PRDM10, MMACHC, EXTL3, TSEN34, C1D, CAND1,
ARF6, TWNK, KRTAP4-9, GOLGA6D, ALG10B, KMT5B, SLC7A6, PPP6R3, PDCL3, SLC25A38, AGAP9, RAB6A, SINHCAF, OST4, SCYL1, TNS3, RNF168, ZFP36L1, NCOA4, AASDHPPT, SLC4A7, KRAS, KLF5, ARHGEF7, SETDB1,
CIMAP3, COA6, FARS2, COX6B1, EIF5B, TPRKB, MRPL24, INTS13, PPCS, ISCA1, UBA6, TLN1, VPS39, MRPS27, TOR2A, ATAD5, GRHL2, ITGB5, C3orf38, KIF14, ENDOG, EXT2, CAD, MRPS6, HK2,
KATNB1, SLC35B2, TEAD1, PTPN1, HIKESHI, DDA1, PTK2, ZNF143, UGP2, RPRD2, CHMP1A, INTS15, NUTM2A, LMNB1, COA5, VPS8, XYLT2, SCG5, MRPS15, MRPS18B, DHODH, YTHDF2, BRD2, HEATR3, EGFR,
HEXIM1, PMVK, WDR4, FOXM1, VPS29, CAPRIN1, MED10, VPS54, MESD, CUL2, IDH3A, CNOT7, KIFBP, PEX5, ATXN10, SHC1, KRTAP5-3, PARD3, PFAS, NFE2L2, CYB5B, UQCRB, RAB7A, ZNF236, CDK6,
MGAT1, RGP1, PPME1, TUFM, PEX6, KRTAP5-1, GJA3, SLC7A5, MRPS35, NIBAN2, AHCYL1, PRORP, RFK, MIOS, TGIF1, MMP8, UBE2H, PPP6C
